Organism: Mus musculus (genes given as human orthologs)
Source: Harmonizome dataset MPO Gene-Phenotype Associations
Set type: phenotype
Association: gene-phenotype associations from phenotyping studies of knockout mice
Measurement: association by various assays depending on phenotype

Genes (7):
- AKR1C3 (aldo-keto reductase family 1 member C3)
- ANTXR2 (ANTXR cell adhesion molecule 2)
- GADD45A (growth arrest and DNA damage inducible alpha)
- KALRN (kalirin RhoGEF kinase)
- KCNN3 (potassium calcium-activated channel subfamily N member 3)
- PLA2G4A (phospholipase A2 group IVA)
- PTGFR (prostaglandin F receptor)

Set: parturition failure
the process of labor and delivery in female animals does not initiate or complete (Mammalian Phenotype Ontology, MP_0012010)
Link: http://www.informatics.jax.org/searches/Phat.cgi?id=MP:0012010
